# folic acid-containing compound metabolic process

Organism: Macaca mulatta
Source: Gene Ontology annotations
Aspect: biological process
Evidence codes: IEA electronic annotation

The chemical reactions and pathways involving a folic acid-containing compound, i.e. any of a group of heterocyclic compounds based on the pteroic acid skeleton conjugated with one or more L-glutamic acid or L-glutamate units.

Genes annotated directly (1):
- MTHFD1L (methylenetetrahydrofolate dehydrogenase (NADP+ dependent) 1 like): involved in, IEA

Further genes annotated to more specific terms (20):
- MTR (5-methyltetrahydrofolate-homocysteine methyltransferase)
- MTHFR (methylenetetrahydrofolate reductase)
- FOLR1 (folate receptor alpha)
- MTHFS (methenyltetrahydrofolate synthetase)
- ALDH1L2 (aldehyde dehydrogenase 1 family member L2)
- DHFR (dihydrofolate reductase)
- FPGS (folylpolyglutamate synthase)
- MTHFD2 (methylenetetrahydrofolate dehydrogenase (NADP+ dependent) 2, methenyltetrahydrofolate cyclohydrolase)
- GCH1 (GTP cyclohydrolase 1)
- F6SNN4
- SHMT1 (serine hydroxymethyltransferase 1)
- SLC46A1 (solute carrier family 46 member 1)
- SHMT2 (serine hydroxymethyltransferase 2)
- TYMS (thymidylate synthetase)
- DHFR2 (dihydrofolate reductase 2)
- MTRR (5-methyltetrahydrofolate-homocysteine methyltransferase reductase)
- GGH (gamma-glutamyl hydrolase)
- MTHFD1 (methylenetetrahydrofolate dehydrogenase, cyclohydrolase and formyltetrahydrofolate synthetase 1)
- MTHFD2L (methylenetetrahydrofolate dehydrogenase (NADP+ dependent) 2 like)
- ALDH1L1 (aldehyde dehydrogenase 1 family member L1)

Identifier: GO:0006760
Synonyms: folate and derivative metabolic process; folate and derivative metabolism; folate-containing compound metabolic process; folate-containing compound metabolism; folic acid and derivative metabolic process; folic acid and derivative metabolism
Parent terms: is a modified amino acid metabolic process; is a pteridine-containing compound metabolic process
Child terms with annotated genes: folic acid-containing compound biosynthetic process (17); folic acid-containing compound catabolic process (3); dihydrofolate metabolic process (2); tetrahydrofolate metabolic process (18); folic acid metabolic process (9); tetrahydrofolylpolyglutamate metabolic process (2)
